Organism: Homo sapiens
Source: ChEA3 tissue library, all tissues
Content: genes co-expressed with the factor in samples of this tissue

Co-expressed genes (300):
ATP13A3, KRTAP19-1, IL1B, SPRY4, LHFPL2, SLC7A11, IL1A, VAT1, SLC16A6, SERPINB2, IER3, ENTPD7, ARHGAP31, CXCL3, TTYH3, TNPO1, B4GALT5, HMGXB3, OLR1, FNIP2, CXCL8, SRC, CD276, SH3PXD2B, PLAUR,
MSANTD3-TMEFF1, IRAK2, NRP2, MB21D2, LAMP1, CEP170, CCRL2, PANK3, SRXN1, MAFG, CYP2D8P, AC013444.1, PI4K2A, ARL5B, CTSL, TBC1D16, MAPK6, MMP14, USP12, DSE, MSANTD3, INSIG1, MMP19, XPO1, TM4SF19,
RP11-113K21.3, ZNF398, RCC2, ARHGEF11, SNX12, ADSS2, GPR84, FEM1B, MSC, AFF4, CYTH3, PANX1, TM4SF19-DYNLT2B, DPYSL3, GTF3C4, UBE2E1, SPHK1, GPC4, CYFIP1, CLEC5A, SMIM13, PBX1, VCL, SPSB1, JARID2,
RP11-478C6.2, ABL2, CLIC4, DACT1, RBM12, DOCK4, LIN28B, PTGS2, RBFOX2, SRSF1, SEC24A, SNX9, SACS, PTPRG, GM2A, TRIO, ROBO1, YKT6, RLIM, RAB7B, YWHAG, NUFIP2, SLC15A3, EIF4G2, CTSB,
EMILIN2, CHD4, GPR176, LAMC1, UBFD1, LACTB, SPRED1, SPIN1, RP5-850E9.3, TPM4, CCL2, IPO7, PPIF, TDRP, SMAD7, FSCN1, USF1P1, RTN4, CTSZ, DCSTAMP, MAGEA11, KDM1A, ANXA5, ASCC3, ACSL4,
XPR1, KIRREL1, WWC2, MAGEA4, FGF2, BZW1, TTK, NKX1-2, CD68, HYOU1, PLXNA1, NODAL, LIMK1, ICAM1, DNAJB5, ARCN1, SLC2A6, HMGA2, NUP205, HSPA8P19, CLTC, CYP1B1, DUSP5, COPG2, ZFYVE9,
PSAP, GARS1, OCRL, NUP153, ACP5, TLNRD1, SPAG9, NCKAP1, MICALL1, CHST7, TNFRSF10D, ETV3, CTD-2336H13.1, SDC2, AZIN1, CKAP4, TNF, UBTD2, DESI2, LRRN1, TPBGL, QSER1, CYP27A1, FBXO30, ITGB5,
EIF4A1, APLP2, NFKB1, PLEKHA8, PLA2G7, ZMYM2, NANOGP8, G3BP2, TMEM167A, TNS3, DOT1L, PLEKHO2, LRRC59, SEC61A1, BMPR2, BACH1, RCOR2, DYNC1H1, ETF1, BASP1, TUBB, OXSR1, LATS2, ITGB1, PODXL,
PDGFB, NSG2, OCSTAMP, RRAS2, NUP58, CANX, ZMYM4, DENND5A, KPNA4, DAGLA, SLC39A7, RPS6KA2, NLN, PICALM, IL1RN, G3BP1, TRIM71, ANOS1, CCR5, NOTCH2, RAI14, SMS, SLC71A2, NLRP3, YBX1,
IGF2R, ASNS, RAB20, XRCC5, ADGRL2, CAPRIN1, MAPK8, RALA, KCNJ5-AS1, ICE1, FAT3, UBA2, IGF2BP3, MEX3C, UBE2Z, RAD23B, AADAT, AP3D1, TSHZ3, UBR4, ACVR1B, KCNK13, EHD4, PRKCI, SLC30A1,
NACC1, WDR82, PTPN1, VCP, GNB1, IGSF3, AMPD3, FLNA, LIN28A, GPR107, SEMA6B, HK2, PFKFB3, NRIP3, DNMT3B, HK1, CEBPB, TEAD1, METRNL, VCAN, RBM15B, FARP2, C13orf42, NFKBIE, CD300E,
USO1, ACBD3, ABL1, FPR3, FZD7, CAMSAP2, NAA50, MAPKAP1, NPC1, SLAMF8, RAB35, HEATR1, SLC31A1, CEMIP2, TM9SF3, GSDME, FKTN, PIP5K1A, PGD, NFE2L3, GTF2A1, IL6, TMEM185B, ZNF281, HSPA8

Transcription factor: ZNF697 (zinc finger protein 697)
